# malic enzyme activity

Organism: Candida albicans SC5314
Source: Gene Ontology annotations
Aspect: molecular function
Evidence codes: NAS non-traceable author statement

Catalysis of the oxidative decarboxylation of malate with the concomitant production of pyruvate.

Genes annotated directly (1):
- MAE1 (malate dehydrogenase (oxaloacetate-decarboxylating)): enables, NAS PMID:11737641

Identifier: GO:0004470
Parent terms: is a malate dehydrogenase activity
Child terms with annotated genes: malate dehydrogenase (decarboxylating) (NAD+) activity (1)
